# translational termination (GO:0006415)

Organism: Drosophila melanogaster
Source: FlyEnrichr library GO Biological Process GeneRIF Predicted zscore
Set type: genes predicted for the term from their co-expression with genes already linked to it

Genes (41):
- lolal (lola like)
- Cdc6 (Cell division cycle 6)
- Ptp61F (Protein tyrosine phosphatase 61F)
- alpha-Cat (alpha Catenin)
- Utx (Utx histone demethylase)
- cav (caravaggio)
- Ada3 (transcriptional Adaptor 3)
- Pten (Phosphatase and tensin homolog)
- IKKepsilon (I-kappaB kinase epsilon)
- mbt (mushroom bodies tiny)
- Yeti (yeti)
- Atg5 (Autophagy-related 5)
- Aps (Aps pyrophosphatase)
- Su(fu) (Suppressor of fused)
- r2d2 (r2d2)
- Nf-YB (Nuclear factor Y-box B)
- pho (pleiohomeotic)
- gus (gustavus)
- Ada2b (transcriptional Adaptor 2b)
- S6KL (S6 Kinase Like)
- chm (chameau)
- Dcp-1 (Death caspase-1)
- STUB1 (STIP1 homology and U-box containing protein 1)
- mago (mago nashi)
- CtBP (C-terminal Binding Protein)
- Nlp (Nucleoplasmin)
- Su(H) (Suppressor of Hairless)
- eIF4B (eukaryotic translation initiation factor 4B)
- Abp1 (Actin binding protein 1)
- SkpA (SKP1-related A)
- Stim (Stromal interaction molecule)
- Pc (Polycomb)
- Tctp (Translationally controlled tumor protein)
- slx1 (nuclease slx1)
- Grip75 (Grip75)
- put (punt)
- Mad (Mothers against dpp)
- mts (microtubule star)
- MRG15 (MORF-related gene 15)
- mnb (minibrain)
- SuUR (Suppressor of Under-Replication)
